Phenotype: Melanoma
Organism: Homo sapiens
Source: Human Phenotype Ontology gene annotations
The presence of a melanoma, a malignant cancer originating from pigment producing melanocytes. Melanoma can originate from the skin or the pigmented layers of the eye (the uvea).
Identifier: HP:0002861
Synonyms: Malignant melanoma
Parent terms: is a Neoplasm by histology
Child terms with annotated genes: Uveal melanoma (4); Cutaneous melanoma (23)

Genes with this phenotype in their diseases (57):
- MDM2 (MDM2 proto-oncogene): Li-Fraumeni syndrome (ORPHA:524, very rare)
- BAP1 (BRCA1 associated deubiquitinase 1): Familial melanoma (ORPHA:618, very frequent)
- WRN (WRN RecQ like helicase): Werner syndrome (ORPHA:902, occasional)
- NBN (nibrin): Hereditary breast and/or ovarian cancer syndrome (ORPHA:145, occasional)
- ERCC3 (ERCC excision repair 3, TFIIH core complex helicase subunit): Xeroderma pigmentosum-Cockayne syndrome complex (ORPHA:220295, frequent); Xeroderma pigmentosum (ORPHA:910, frequent)
- ERCC2 (ERCC excision repair 2, TFIIH core complex helicase subunit): Xeroderma pigmentosum-Cockayne syndrome complex (ORPHA:220295, frequent); xeroderma pigmentosum group D (OMIM:278730); Xeroderma pigmentosum (ORPHA:910, frequent)
- MC1R (melanocortin 1 receptor): Familial melanoma (ORPHA:618, very frequent)
- SMAD4 (SMAD family member 4): Familial pancreatic carcinoma (ORPHA:1333, occasional)
- ERCC5 (ERCC excision repair 5, endonuclease): Xeroderma pigmentosum-Cockayne syndrome complex (ORPHA:220295, frequent); Xeroderma pigmentosum (ORPHA:910, frequent)
- RAD50 (RAD50 double strand break repair protein): Hereditary breast and/or ovarian cancer syndrome (ORPHA:145, occasional)
- ERCC6 (ERCC excision repair 6, chromatin remodeling factor): De Sanctis-Cacchione syndrome (OMIM:278800)
- NRAS (NRAS proto-oncogene, GTPase): Neurocutaneous Melanosis (OMIM:249400)
- RAF1 (Raf-1 proto-oncogene, serine/threonine kinase): Noonan syndrome with multiple lentigines (ORPHA:500, occasional)
- XPA (XPA, DNA damage recognition and repair factor): xeroderma pigmentosum group A (OMIM:278700); Xeroderma pigmentosum (ORPHA:910, frequent)
- POT1 (protection of telomeres 1): Familial melanoma (ORPHA:618, very frequent); tumor predisposition syndrome 3 (OMIM:615848)
- BARD1 (BRCA1 associated RING domain 1): Hereditary breast and/or ovarian cancer syndrome (ORPHA:145, occasional)
- KRAS (KRas proto-oncogene, GTPase): Familial pancreatic carcinoma (ORPHA:1333, occasional)
- BRCA1 (BRCA1 DNA repair associated): Hereditary breast and/or ovarian cancer syndrome (ORPHA:145, occasional); Familial pancreatic carcinoma (ORPHA:1333, occasional)
- CDK4 (cyclin dependent kinase 4): Familial melanoma (ORPHA:618, very frequent)
- PERP (p53 apoptosis effector related to PMP22): Mutilating palmoplantar keratoderma with periorificial keratotic plaques (ORPHA:659, occasional)
- PTEN (phosphatase and tensin homolog): Hereditary breast and/or ovarian cancer syndrome (ORPHA:145, occasional); Cowden syndrome (ORPHA:201, occasional)
- RNF43 (ring finger protein 43): Serrated polyposis syndrome (ORPHA:157798, very rare)
- DDB2 (damage specific DNA binding protein 2): xeroderma pigmentosum group E (OMIM:278740); Xeroderma pigmentosum (ORPHA:910, frequent)
- MITF (melanocyte inducing transcription factor): Familial melanoma (ORPHA:618, very frequent)
- BRCA2 (BRCA2 DNA repair associated): Hereditary breast and/or ovarian cancer syndrome (ORPHA:145, occasional); Familial pancreatic carcinoma (ORPHA:1333, occasional)
- BRAF (B-Raf proto-oncogene, serine/threonine kinase): Noonan syndrome with multiple lentigines (ORPHA:500, occasional)
- PALLD (palladin, cytoskeletal associated protein): Familial pancreatic carcinoma (ORPHA:1333, occasional)
- RECQL4 (RecQ like helicase 4): Rothmund-Thomson syndrome type 2 (ORPHA:221016, very rare)
- TERF2IP (TERF2 interacting protein): Familial melanoma (ORPHA:618, very frequent)
- PTPN11 (protein tyrosine phosphatase non-receptor type 11): Noonan syndrome with multiple lentigines (ORPHA:500, occasional)
- CTSC (cathepsin C): Papillon-Lefèvre syndrome (ORPHA:678, occasional)
- ATM (ATM serine/threonine kinase): Hereditary breast and/or ovarian cancer syndrome (ORPHA:145, occasional)
- TERT (telomerase reverse transcriptase): melanoma, cutaneous malignant, susceptibility to, 9 (OMIM:615134); Familial melanoma (ORPHA:618, very frequent)
- AAGAB (alpha and gamma adaptin binding protein): Punctate palmoplantar keratoderma type 1 (ORPHA:79501, occasional)
- COL14A1 (collagen type XIV alpha 1 chain): Punctate palmoplantar keratoderma type 1 (ORPHA:79501, occasional)
- RAD51C (RAD51 paralog C): Hereditary breast and/or ovarian cancer syndrome (ORPHA:145, occasional)
- TYR (tyrosinase): Oculocutaneous albinism type 1B (ORPHA:79434, occasional)
- SLC6A17 (solute carrier family 6 member 17): Progressive essential tremor-speech impairment-facial dysmorphism-intellectual disability-abnormal behavior syndrome (ORPHA:457212, occasional)
- RAD51D (RAD51 paralog D): Hereditary breast and/or ovarian cancer syndrome (ORPHA:145, occasional)
- XPC (XPC complex subunit, DNA damage recognition and repair factor): Xeroderma pigmentosum (ORPHA:910, frequent)
- ERCC4 (ERCC excision repair 4, endonuclease catalytic subunit): Xeroderma pigmentosum-Cockayne syndrome complex (ORPHA:220295, frequent); Xeroderma pigmentosum (ORPHA:910, frequent)
- TP53 (tumor protein p53): Li-Fraumeni syndrome (ORPHA:524, very rare); Hereditary breast and/or ovarian cancer syndrome (ORPHA:145, occasional); Familial pancreatic carcinoma (ORPHA:1333, occasional)
- ANAPC1 (anaphase promoting complex subunit 1): Rothmund-Thomson syndrome type 1 (ORPHA:221008, very rare)
- TRPV3 (transient receptor potential cation channel subfamily V member 3): Mutilating palmoplantar keratoderma with periorificial keratotic plaques (ORPHA:659, occasional)
- PALB2 (partner and localizer of BRCA2): Hereditary breast and/or ovarian cancer syndrome (ORPHA:145, occasional); Familial pancreatic carcinoma (ORPHA:1333, occasional)
- CDKN2A (cyclin dependent kinase inhibitor 2A): melanoma-pancreatic cancer syndrome (OMIM:606719); Li-Fraumeni syndrome (ORPHA:524, very rare); Familial pancreatic carcinoma (ORPHA:1333, occasional); 1 more
- RABL3 (RAB, member of RAS oncogene family like 3): pancreatic cancer, susceptibility to, 5 (OMIM:618680); Familial pancreatic carcinoma (ORPHA:1333, occasional)
- MGMT (O-6-methylguanine-DNA methyltransferase): Familial melanoma (ORPHA:618, very frequent)
- TYMS (thymidylate synthetase): digenic dyskeratosis congenita (OMIM:620040, 1/11)
- RAD51 (RAD51 recombinase): Hereditary breast and/or ovarian cancer syndrome (ORPHA:145, occasional)
- CDKN2B (cyclin dependent kinase inhibitor 2B): Familial melanoma (ORPHA:618, very frequent)
- ACD (ACD shelterin complex subunit and telomerase recruitment factor): Familial melanoma (ORPHA:618, very frequent)
- MRE11 (MRE11 double strand break repair nuclease): Hereditary breast and/or ovarian cancer syndrome (ORPHA:145, occasional)
- CHEK2 (checkpoint kinase 2): Li-Fraumeni syndrome (ORPHA:524, very rare); Hereditary breast and/or ovarian cancer syndrome (ORPHA:145, occasional)
- BRIP1 (BRCA1 interacting DNA helicase 1): Hereditary breast and/or ovarian cancer syndrome (ORPHA:145, occasional)
- POLH (DNA polymerase eta): Xeroderma pigmentosum variant (ORPHA:90342, frequent)
- MBTPS2 (membrane bound transcription factor peptidase, site 2): Mutilating palmoplantar keratoderma with periorificial keratotic plaques (ORPHA:659, occasional)

Further genes annotated to more specific terms (13):
- ALK (ALK receptor tyrosine kinase)
- COL17A1 (collagen type XVII alpha 1 chain)
- COL7A1 (collagen type VII alpha 1 chain)
- CXCR4 (C-X-C motif chemokine receptor 4)
- FLCN (folliculin)
- HRAS (HRas proto-oncogene, GTPase)
- MBD4 (methyl-CpG binding domain 4, DNA glycosylase)
- MMP1 (matrix metallopeptidase 1)
- OCA2 (OCA2 melanosomal transmembrane protein)
- PRDM10 (PR/SET domain 10)
- SOX5 (SRY-box transcription factor 5)
- STK11 (serine/threonine kinase 11)
- ZEB2 (zinc finger E-box binding homeobox 2)
